# NF-kappaB p50/p65 complex (GO:0035525)

Organism: Rattus norvegicus
Source: miEAA, GO Annotations indirect mature

microRNAs (2):
- rno-miR-21-5p
- rno-miR-29a-3p
